Gene set: MPT_INCREASED_OSTEOSARCOMA_INCIDENCE
Species: Mus musculus
Database: MSigDB 2026.2.Mm, tumour phenotype ontology
Description: greater than the expected number of a malignant neoplasm derived form mesenchymal stem cells, osteoblasts or osteocytes, occurring in a specific population in a given time period; osteosarcoma is a highly invasive and destructive tumor rising in the skeleton with osteoid and immature woven bone
Exact source: MP:0003789

Members (13):
Apc, Cdkn2a, Mad1l1, Msh2, Nf2, Prdx1, Prkar1a, Ptprz1, Sav1, Smarca4, Trp53, Wif1, Wwox
